# UDP-N-acetylglucosamine 4-epimerase activity

Organism: Macaca mulatta
Source: Gene Ontology annotations
Aspect: molecular function
Evidence codes: IEA electronic annotation

Catalysis of the reaction: UDP-N-acetyl-D-glucosamine = UDP-N-acetyl-D-galactosamine.

Genes annotated directly (1):
- GALE (UDP-galactose-4-epimerase): enables, IEA

Identifier: GO:0003974
Parent terms: is a racemase and epimerase activity, acting on carbohydrates and derivatives
